Organism: Candida parapsilosis CDC317
Source: Gene Ontology annotations
Aspect: molecular function
Evidence codes: IEA electronic annotation

Genes annotated directly: enables, IEA (4):
BEM1, CDC4, CPAR2_109840, SLA1

Further genes annotated to more specific terms (19):
- BLM3 (Blm3p)
- BZZ1 (Bzz1p)
- CPAR2_201680 (coiled-coil domain-containing protein)
- CPAR2_203120 (uncharacterized protein)
- CPAR2_208730 (uncharacterized protein)
- CPAR2_407680 (protein kinase activating protein)
- CPAR2_500450 (uncharacterized protein)
- CPAR2_600670 (uncharacterized protein)
- CPAR2_801550 (uncharacterized protein)
- DDC1 (Ddc1p)
- EDC3 (Edc3p)
- HHT2 (histone)
- HHT21 (Hht21p)
- HOF1 (formin-binding protein)
- HTA2 (histone H2A)
- NUF2 (kinetochore-associated Ndc80 complex subunit)
- RHO1 (Rho family GTPase)
- SEC20 (Sec20p)
- TEM1 (Ras family GTPase)

GO term: protein-macromolecule adaptor activity
An adaptor activity that brings together two or more macromolecules in contact, permitting those molecules to function in a coordinated way. The adaptor can bring together two proteins, or a protein and another macromolecule such as a lipid or a nucleic acid.
Identifier: GO:0030674
Synonyms: protein binding, bridging
Parent terms: is a molecular adaptor activity
Child terms with annotated genes: SNAP receptor activity (1); cytoskeletal adaptor activity (2); signaling adaptor activity (5); protein-membrane adaptor activity (3); cargo adaptor activity (2); chromatin-protein adaptor activity (4); kinetochore adaptor activity (2); molecular condensate scaffold activity (1); autophagy cargo adaptor activity (1)
